mitochondrial proton-transporting ATP synthase complex assembly
Rattus norvegicus, Gene Ontology annotations

The aggregation, arrangement and bonding together of a proton-transporting ATP synthase in the mitochondrial inner membrane.

Identifier: GO:0033615
Parent terms: is a mitochondrial respiratory chain complex assembly; is a proton-transporting ATP synthase complex assembly
Aspect: biological process
Evidence codes: IBA biological aspect of ancestor; IEA electronic annotation; ISO sequence orthology; ISS sequence or structural similarity

Genes annotated directly (8):
- Atp23 (ATP23 metallopeptidase and ATP synthase assembly factor homolog): involved in, IBA
- Atp5f1d (ATP synthase F1 subunit delta): involved in, ISS; ISO
- Tmem242 (transmembrane protein 242): involved in, ISO
- Fmc1 (formation of mitochondrial complex V assembly factor 1): involved in, ISS; IBA; IEA; ISO
- Tmem70 (transmembrane protein 70): involved in, IBA; ISO
- Atpaf2 (ATP synthase mitochondrial F1 complex assembly factor 2): involved in, ISO
- Oxa1l (OXA1L mitochondrial inner membrane insertase): involved in, IEA; ISO
- Atpaf1 (ATP synthase mitochondrial F1 complex assembly factor 1): involved in, IBA; ISO
